ML167
Homo sapiens, Probes & Drugs

Targets (4):
- DYRK1B (dual specificity tyrosine phosphorylation regulated kinase 1B): biochemical pActivity 5.36
- CLK4 (CDC like kinase 4): biochemical pActivity 6.87
- CLK2 (CDC like kinase 2): biochemical pActivity 5.78
- CLK1 (CDC like kinase 1): biochemical pActivity 5.82
